# Caryopsis

Organism: Homo sapiens
Source: Enrichr library Jensen TISSUES
Set type: genes or proteins expressed in a tissue or cell type
Resource: http://tissues.jensenlab.org/

Genes (12):
- EAF2 (ELL associated factor 2)
- DNAJC21 (DnaJ heat shock protein family (Hsp40) member C21)
- PNMA6B (PNMA family member 6B (pseudogene))
- SSH1 (slingshot protein phosphatase 1)
- SNORA22 (small nucleolar RNA, H/ACA box 22)
- PCMT1 (protein-L-isoaspartate (D-aspartate) O-methyltransferase)
- GYG2 (glycogenin 2)
- IQUB (IQ motif and ubiquitin domain containing)
- RSPH3 (radial spoke head 3)
- RSU1 (Ras suppressor protein 1)
- SSH3 (slingshot protein phosphatase 3)
- ZFYVE1 (zinc finger FYVE-type containing 1)
